Total Intestinal Aganglionosis
Rattus norvegicus, Rat Genome Database disease ontology annotations

A rare, uniformly fatal condition with absence of ganglia from the duodenum to the rectum.

Identifier: DOID:9003546
Synonyms: Near-total intestinal aganglionosis
Parent terms: is a Hirschsprung's disease
Evidence codes: IAGP association of genotype and phenotype

Genes annotated directly (2):
- Ednrb (endothelin receptor type B): IAGP PMID:21915282; IAGP PMID:22132166
- Ednrb<sl>: IAGP PMID:21915282; IAGP PMID:22132166
